Organism: Saccharomyces cerevisiae S288C
Source: Gene Ontology annotations
Aspect: biological process
Evidence codes: IBA biological aspect of ancestor; IEA electronic annotation; IMP mutant phenotype

Genes annotated directly (3):
- ERG12 (mevalonate kinase): involved in, IMP PMID:200835; IBA; IEA
- ERG8 (phosphomevalonate kinase): involved in, IMP PMID:200835; IBA; IEA
- MVD1 (diphosphomevalonate decarboxylase MVD1): involved in, IEA; IBA

GO term: isopentenyl diphosphate biosynthetic process, mevalonate pathway
The chemical reactions and pathways resulting in the formation of isopentenyl diphosphate, via the intermediate mevalonate. This pathway converts acetate, in the form of acetyl-CoA, to isopentenyl diphosphate (IPP), the fundamental unit in isoprenoid biosynthesis, through a series of mevalonate intermediates.
Identifier: GO:0019287
Synonyms: Ac-MVA pathway; acetate-mevalonate pathway; isopentenyl diphosphate anabolism, mevalonate pathway; isopentenyl diphosphate biosynthetic process via mevalonate; isopentenyl diphosphate formation, mevalonate pathway; isopentenyl diphosphate synthesis, mevalonate pathway
Parent terms: is a acetyl-CoA metabolic process; is a isopentenyl diphosphate biosynthetic process
